Organism: Rattus norvegicus
Source: miEAA, GO Annotations indirect mature

microRNAs (3):
rno-miR-30e-5p, rno-miR-30a-5p, rno-miR-292-5p

microRNA set: microvesicle (GO:1990742)
